Organism: Homo sapiens
Source: Probes & Drugs

Targets (12):
- RORC (RAR related orphan receptor C): biochemical pActivity 5.8
- NPC1 (NPC intracellular cholesterol transporter 1): biochemical pActivity 5.25
- SENP6 (SUMO specific peptidase 6): biochemical pActivity 4.97
- GAA (alpha glucosidase): biochemical pActivity 5.78
- ALDH1A1 (aldehyde dehydrogenase 1 family member A1): biochemical pActivity 5.5
- MEN1 (menin 1): biochemical pActivity 4.75
- RAB9A (RAB9A, member RAS oncogene family): biochemical pActivity 5.45
- SENP8 (SUMO peptidase family member, NEDD8 specific): biochemical pActivity 4.13
- MAPT (microtubule associated protein tau): biochemical pActivity 4.95
- CASP3 (caspase 3): biochemical pActivity 4.74
- SENP7 (SUMO specific peptidase 7): biochemical pActivity 5.19
- KMT2A (lysine methyltransferase 2A): biochemical pActivity 4.75

Compound: PD229708
